# PMC6080909-JEM 20171312 TableS1.xlsx-Fig 1 B THP1 Pulldown Targets-Unnamed 1 GLI2

Organism: Homo sapiens
Source: Enrichr library Rummagene transcription factors
Set type: gene sets mined from supplementary tables of open-access papers
Resource: https://rummagene.com/

Genes (122):
DIABLO, ATXN7L1, PRPF8, TMEM216, PKP4, LSM3, HAUS2, ZCCHC4, TFG, NBEAL1, RFX7, MAPK3, SNX11, POU2F1, TSPYL6, USP22, EIF3D, TTC17, NAA20, JTB, AVL9, ZCCHC9, STK17B, THG1L, GLTP,
RGS18, SAMM50, ARL15, PDLIM1, JAGN1, ZNF780B, IK, SMPD2, TMED2, PRDM1, MTF1, FAM222B, KCNJ2, ANXA1, R3HDM1, TCERG1, SLC61A1, PDE6D, EPC2, HNRNPC, RBM22, SLC48A1, DCAF12, IRAK4, INTS14,
CDKN1B, HOXA7, ULBP3, H1-4, ALG3, NME4, TMTC3, SNX9, TBPL1, RBMS2, MRPL39, HNRNPCL2, KAT7, RPRD2, ABCF1, NR6A1, CRYBB1, NUPR1, PLK2, CALML4, GIMAP6, CPEB3, DCP1B, ULBP2, SNX32,
PHC2, PIP4K2A, RAB11A, DPH3P1, TAF5L, HOXA1, TMSB15A, DAZAP2, CALM3, LPCAT3, ALG5, TSPYL1, TOMM20, ULBP1, TMEM126A, HNRNPCL1, PRDM4, ST3GAL6, KMO, TMX2, ZNF770, LIPT1, PHKB, SLC9A6, LAMP3,
WDR82, CPSF7, SPTSSA, SMNDC1, PEAK1, SART3, EXT1, HNRNPCL4, PTPN2, PHF21A, PRKAG1, AAK1, GBP5, PCNX1, ZNF780A, ATP5F1C, SERTAD2, DPH3, WDR75, NUP54, ZPR1, TBX15

Study: PMC6080909
